Kctd5
Mus musculus, miEAA, miRTarBase mature

microRNAs (2):
mmu-miR-7b-5p, mmu-miR-15a-5p
